gga-miR-3534
Gallus gallus, miRDB v6.0

Method: targets predicted by MirTarget, scored from 50 to 100; a score above 80 is most likely real

Predicted targets, score 80 to 90 (37):
- PCASP3 (paracaspase 3)
- DRAM2 (DNA damage regulated autophagy modulator 2)
- ONECUT2 (one cut homeobox 2)
- RASSF2 (Ras association domain family member 2)
- MAFK (MAF bZIP transcription factor K)
- SEC14L5 (SEC14 like lipid binding 5)
- ISYNA1 (inositol-3-phosphate synthase 1)
- RSPH10B (radial spoke head 10 homolog B)
- COL26A1 (collagen type XXVI alpha 1 chain)
- GIT2 (GIT ArfGAP 2)
- CPED1 (cadherin-like and PC-esterase domain containing 1)
- KANK4 (KN motif and ankyrin repeat domains 4)
- XKR6 (XK related 6)
- FLVCR2 (feline leukemia virus subgroup C cellular receptor family member 2)
- RNF34 (ring finger protein 34)
- RAB14 (RAB14, member RAS oncogene family)
- SNRK (SNF related kinase)
- XKR4 (XK related 4)
- PPP1R3G (protein phosphatase 1 regulatory subunit 3G)
- CNTN4 (contactin 4)
- NEXMIF (neurite extension and migration factor)
- LHX9 (LIM homeobox 9)
- LRP1 (LDL receptor related protein 1)
- OXSR1 (oxidative stress responsive 1)
- ATCAY (ATCAY, caytaxin)
- DCBLD2 (discoidin, CUB and LCCL domain containing 2)
- TWF1 (twinfilin actin binding protein 1)
- DRCC1 (down-regulated in colon cancer 1)
- AKAP11 (A-kinase anchoring protein 11)
- WIPF2 (WAS/WASL interacting protein family member 2)
- TMED3 (transmembrane p24 trafficking protein 3)
- DDX60 (DExD/H-box helicase 60)
- MARCHF11 (membrane associated ring-CH-type finger 11)
- SERPINH1 (serpin family H member 1)
- B3GAT2 (beta-1,3-glucuronyltransferase 2)
- OSR1 (odd-skipped related transciption factor 1)
- TEAD1 (TEA domain transcription factor 1)

Predicted targets, score 90 to 100 (11):
COL14A1 DNAJC7 KBTBD13 LYPD6 PTPN1 TENT5A TSHZ1 TTYH3 TUB UBN2 ZNF512

Transcript models since retired from RefSeq, score 80 or more (29):
- XM_004945099
- XM_004945100
- XM_004948741
- XM_015275133
- XM_015275134
- XM_015275135
- XM_015275136
- XM_015275137
- XM_015275138
- XM_015275139
- XM_015275281
- XM_015278760
- XM_015279095
- XM_015284947
- XM_015286351
- XM_015286355
- XM_015286497
- XM_015286500
- XM_015289870
- XM_015289871
- XM_015291584
- XM_015293181
- XM_015294724
- XM_015294789
- XM_015295993
- XM_015296049
- XM_015299835
- XM_015302686
- XM_424596
